# regulation of tumor necrosis factor-mediated signaling pathway

Organism: Homo sapiens
Source: miEAA, miRPathDB GO Biological process mature

microRNAs (1):
- hsa-miR-34a-5p
